# Cutaneous larva migrans

Organism: Homo sapiens
Source: Enrichr library Rare Diseases AutoRIF Gene Lists
Set type: genes associated with a disease
Resource: https://amp.pharm.mssm.edu/geneshot/

Genes (70):
ABO, ABR, ADAMTS13, AFP, AGA, ALB, ANG, AVIL, BAD, BCR, BOLL, BORA, C3, C6, CAD, CARS1, CAST, CBL, CCL11, CD38, CD4, CD69, CD80, CD86, CFP,
CHAD, CIC, CXCL1, DAO, DDT, DPT, EPO, FOXP3, HLA-B, HP, IDS, ITCH, KIT, KY, LAT, MAK, MAL, MARS1, MOK, MSC, MUSK, OSCAR, PALM, PIP, POLE,
RAG1, RAN, REN, RHO, SMS, SRC, SRI, STAR, STH, TANK, TECR, TES, TGFB1, TNF, TNN, TNR, TSLP, UBL5, VIP, VIT
